# TG(24:1(15Z)/18:2(9Z,12Z)/22:6(4Z,7Z,10Z,13Z,16Z,19Z))

Organism: Homo sapiens
Source: Harmonizome dataset HMDB Metabolites of Enzymes
Set type: metabolite
Association: protein-metabolite associations by manual literature curation
Measurement: association by literature curation

Genes (34):
CPT2 CD36 APOB P4HB CES1 LIPG LPL CPT1B MOGAT3 MTTP LIPA DGAT1 APOE LIPC SLC27A1 MOGAT1 PNPLA4 CETP DGAT2 CEL MOGAT2 MGLL APOA5 PNLIPRP2 APOC3
LIPE PNLIP PLB1 PNPLA3 LIPF PNLIPRP1 CPT1A APOA4 APOA1

Link: http://www.hmdb.ca/metabolites/HMDB52171
